# Flocculus (part 2 of 2)

Organism: Mus musculus (genes given as human orthologs)
Source: Harmonizome dataset Allen Brain Atlas Adult Mouse Brain Tissue Gene Expression Profiles
Set type: tissue
Association: gene-tissue associations by differential expression of gene across tissues
Measurement: gene expression by in situ hybridization

the small lobe of the cerebellum at the posterior border of the middle cerebellar peduncle anterior to the biventer lobule that receives input from the inferior and medial vestibular nuclei and sends fibers back to the vestibular nuclei, and processes and integrates these signals to allow for the constant maintenance of balance (Uber Anatomy Ontology, UBERON_0001063)

Low expression, continued:
RGS11, HTT, FIGN, CPNE4, TACR2, PCGF6, ANKRD10, CDA, SPG7, KISS1R, ATOSB, PNMA5, ANKRA2, HSPH1, TMEM80, SLC49A4, ADSS2, NOL6, SLFN5, SEMA4B, NEIL2, PTOV1, RERG, DUSP6, RAB26,
MRPS33, ESD, WDR1, CHMP1A, UHRF2, ATPAF2, OSTC, DTD1, ATXN7L2, CSTPP1, CYP1A1, BICD2, ATP2B4, ATF7, TM7SF3, HSPBP1, SLC4A3, TWNK, PHB2, FBXO25, PCDHA9, ADHFE1, TRA2A, LRRC15, PPM1G,
OGA, CBX1, ZNF511, ADNP, OR6F1, PIH1D1, SEMA3C, NECTIN2, DDC, PHLPP2, ARL6IP5, CHIC2, SCAMP5, APBB1, AIPL1, PGAM5, FCRL5, CDK9, MED11, RAB2A, ACTR3, CSTF2, HEXIM2, SPINT4, CLEC10A,
SPATS1, CYRIB, ZNF76, DENND3, ZAN, MAN1B1, SHOC2, SLC35B4, KIDINS220, DDHD1, CREBL2, PPP1R12A, SIGIRR, GTPBP4, TFR2, DLX6, NFRKB, ESYT3, RNASEL, PDPK1, TRERF1, TRMT10B, SPEN, TRNT1, DUSP7,
ACRBP, FARSB, PSME3, LENG9, TP53BP1, YTHDC2, RECQL5, CACNG4, KCNH6, MTFP1, MAP6D1, TOR1AIP2, L1CAM, WDR72, RBM45, ANO4, DNAJB9, EVL, JAM3, HINT2, SP8, PKD1L1, PEX2, NPAS1, CAV3,
GLB1L, CLASP2, KCNB2, ANGPTL3, BIRC6, C11orf58, DGKB, MED4, PTGS1, SFXN1, SBF2, CHURC1, DUSP22, PJA1, BLOC1S6, FUBP3, PDP1, DCUN1D4, BRINP3, RBSN, ASAH1, NFKB1, XIAP, SRD5A2, FMR1,
PAPLN, SEMA4A, CNTNAP4, CACNG8, METTL9, COPS8, SMPD3, RAB3C, NFATC2IP, AMIGO1, IQCH, SEC61A2, AFM, MRPS7, JAG2, WNT7B, RPL21, OR4K1, BEGAIN, ARL10, TSHZ2, LRP3, COPS6, MDH1B, WDR11,
PPM1N, CPNE1, PSD, PSMC6, TFPT, ADAMTS9, SLITRK4, TMEM40, SLF1, PCSK7, SLC35F5, STX7, OLFM2, ITPR3, SERPINA12, NUBP1, PSMG1, SLX4, POLR1H, MBOAT7, NEXN, GALNT2, ARFGAP2, CIDEA, PANK4,
EFNA4, PIM2, EGF, MEIS3, VPS35, OR56A3, RALGDS, UGDH, ARF5, GPR83, FAM120C, UTP14A, MGRN1, FUT7, EXOG, BOLL, PTPRG, THAP7, PIP4P1, CDCA8, CCDC159, CACNA1H, NR2C2, DMAC2L, NIPAL3,
CLTA, SH3BP4, SGCZ, AK2, MEA1, ATOH1, MAGEB16, OPRL1, IPO4, SUMO3, RPS6, ZDHHC11, CPD, HPX, ACP7, PUSL1, ARVCF, SEC24A, PAPSS1, USP5, RPGR, SET, ZNF354B, ATP9A, YLPM1,
UCHL3, AOC2, PPP1R16A, NPY2R, CACNG1, AGL, NR2E1, TSLIG1, TMEM87B, TATDN1, CCER1, MMP17, VPS4B, EXOC1, RGS2, PAM, HEXB, KREMEN1, SLC30A5, ELAVL2, RPL10, USP33, HNRNPC, SMPX, ELP1,
TM4SF5, RGS9, CYB5A, NME1, TUBB2A, GNGT2, HERC4, APOA1, ORMDL1, ATP13A2, ARID5B, ZMYM2, MOSMO, UNC13A, AFF4, APC, ABHD14A, MYO1A, NFATC3, SLC17A6, SPDYA, TTC27, WAC, EIF3D, MAK,
ATE1, TSEN34, RPL35, RER1, TXNDC17, POLR2F, SHC3, CD1D, GNL1, SFMBT2, MRPL4, ZC3H11D, NPTX2, KANSL2, CNPY3, MTF2, SCN3A, MSL3, SMARCA1, ENTPD8, PRELID3A, CADM2, HSF2BP, RIC3, SYNJ2BP,
METTL27, DENND4A, SEM1, DBNDD2, TTLL1, HGD, SNRPD3, CEMIP2, JUND, ARMC6, TMEM81, SYF2, NICN1, USP49, NSD2, IDS, UBE3A, GOLT1B, RBBP6, HDAC6, NAA25, LCA5, NR2C2AP, MARCHF6, ABCD1,
CACNA2D1, ARFGEF2, BTNL9, STX16, TSC1, SUPT3H, BRD7, ABCF2, WDR26, FGF21, ALX3, HDGFL3, RPS11, LBR, TRA2B, ADH4, PTPN14, PNLIP, CSPG5, FSTL5, CYSLTR2, LTA4H, STK32C, BLTP3A, LBX1,
AIP, GOLGB1, ABCB10, THRA, MBNL1, CAPN10, MED1, CPXM1, ACTR2, CSDE1, ARL16, NRSN1, ATP2C2, ZNRD2, CDK10, SYP, RNF168, NTAQ1, ITGA9, INTS2, ASPM, CAB39, NEDD9, PKN1, L3MBTL1,
RRAGA, GSPT2, INTS10, PCYOX1L, DYNLL1, PPP2R5D, TPO, APC2, PPM1K, TRIM21, PHF6, NTPCR, NSDHL, JAK3, KCNJ2, MORF4L1, CHRM3, GTF2H3, FSD1, ARNT2, WDR45, BCHE, MAN2C1, SLC35B1, NFKB2,
TEX10, WDR25, EXOC5, HMGB4, ATP8A1, MAPK1, GYS2, DIO1, RAC2, STX6, ZMYM6, ZWINT, BLOC1S2, AFG1L, VPS33B, FBXO10, PHF12, ELOA, COL6A2, TCEAL6, IRX3, POM121L2, PRDM15, SRXN1, GFRA3,
KCTD6, CDC25A, DCLRE1C, USF1, RPS20, FBXO11, HOXB4, UBE2O, ZBTB49, RHOV, KIAA0319, PLOD1, TDRD7, SLC15A1, RABGAP1L, CSPP1, ZNF827, SLC25A14, LRRC7, RPS27A, DHX40, OR51I2, ZNF764, POPDC3, SPICE1,
GNG4, PPAN, AKAP11, PPP1R21, SNAPC2, AP3B1, AOPEP, PMS2, TPPP, CPNE7, HGF, SUPT16H, ZNF217, RCC2, NUDCD1, NXPH2, NKAPD1, DHX9, PRKAR1B, ZNF569, TRO, ERICH1, ROBO1, COASY, SLC29A2,
PJA2, MDM4, LPCAT1, PTDSS1, HDGFL2, GLYR1, HIP1R, GMPR, ACVR1B, SNAP47, SYT4, ADH5, ALDH1B1, CEP170, TNFRSF11A, IPO9, WDR77, IL40, KLHL2, TAF9, PDCD4, FGFRL1, CD200, MCTP1, BBS4,
ZNF771, ARHGAP27, ZSCAN21, BAK1, SART3, ARF3, SMARCA5, SEZ6L2, MAPT, SMU1, IQCJ, RPS4Y1, PSMB4, ZNF341, APBB3, SUMO1, TMEM126A, ADGRA1, MB, ZZZ3, PTPN5, LPAR6, PSMA5, SPRED3, PACC1,
NEUROG3, SPESP1, AGBL1, TRUB2, SH3GLB2, HYPK, UTS2, PDGFC, B4GALT6, KCTD16, ZSWIM6, PTCD2, CHD5, ZNF655, CPE, PAXX, PLD3, IL36B, TAF1A, LONP1, DYNLT2B, ZNF407, CD14, ST8SIA3, DPP9,
PPIA, PLXNA2, PTPN1, UROS, CLCN2, PIP5KL1, CDC5L, CDC16, BPIFB3, RFX1, SPATA33, IL36R, RRAGD, CRYBG3, SAMHD1, RANBP3, TGM6, TMEM72, C1orf216, KLHL36, ERCC5, STXBP6, TJP3, CDIPT, DCSTAMP,
RTL5, PSME1, CFTR, NSRP1, STRN, C19orf81, NETO1, LOC101928991, MATK, UBQLN4, CDH8, CNIH3, BECN1, GGCT, EFTUD2, TMEM39A, CUL4A, PCDHA6, PPP3CA, PPP3R1, USP21, TIMM17A, RNF133, MYL4, CRELD1,
SLC35A3, MRTFA, LRFN2, WDR6, GPANK1, CYLD, ALOX15, P4HTM, DCAF15, RIPPLY2, RPS23, RPS6KA4, IL17D, YBEY, RNF24, PNKP, IGBP1, DUSP19, BRWD1, MEST, IL33R, GIP, TADA3, PRAF2, DMTN,
CNN2, PGAP4, SLAMF1, KIF24, ZBTB1, C12orf43, SIRT4, ACTA2, EMD, PLIN5, BRCA2, UBA3, ADGRL1, SH3BGRL3, CPNE6, SART1, DHX57, FER, CERS1, TBK1, C14orf119, SLC25A12, LNPK, TIMCC, TNFSF15,
ASL, BABAM1, SZRD1, C1orf174, FAT3, DCP1B, RRM2B, ATR, PGRMC1, H2BW2, N4BP1, RTL8B, FAM209B, P4HB, S100A10, FAM168B, USP4, PDHA1, SRSF10, PPP2R2A, NEUROG1, SECISBP2, TOR2A, RBBP9, TSR2,
MAIP1, FEN1, SLC8A1, SNRPA1, ARL6IP1, PCDH17, WIPI2, RARS1, COA3, ATXN10, ANGPTL7, FECH, UPK3BL1, AIMP1, PRKCE, PYGL, MCM3AP, HIKESHI, PSMA6, ADAM15, AP3B2, RPAP3, PCDH11X, NOL9, PRC1,
DGUOK, GAPDH, NPRL3, DDRGK1, RGS4, FLT3LG, WDR48, TYMS, SPEG, TCAF1, RPL7A, SIN3A, LMOD3, PAFAH1B1, BMP10, NCAPG2, SRR, GINS1, TBC1D14, MELK, ARID3B, ACTB, JDP2, PARP12, CDK4,
TCF21, NOD1, ATP5MK, CAMTA1, CLCF1, AKT1S1, NOM1, CDK18, GPR101, RASGRP2, TTC5, PTBP2, TSN, PKIA, ACTR10, SLC5A1, NTN3, SLA2, ATXN7L3B, SDF4, EIF2S2, MST1, SEC23IP, PCDHB4, DZIP1L,
GIMAP1-GIMAP5, SHLD2, NPHS1, GPAA1, CDC25B, DOHH, HNRNPAB, NDC1, RDH16, AGRN, AMOTL1, LOC100505478, TOPORS, ZNF597, SH3GL3, ATP6V1H, MS4A8, CNTN1, SEMA4D, ANKRD28, GABARAP, PTPN11, CATSPERZ, HJV, RGCC,
SRSF3, LRRC19, SGTB, SPIN1, ERG, CERT1, CCNA2, TREX2, PAX7, OPRM1, ZNF205, VGF, BAP1, SNX29, PSMD1, ABCF1, TMEM131L, DUT, NDC80, SGSM3, KIF1A, CACNA1C, TMPRSS15, DPYS, ASH1L,
P2RY14, RALYL, SLC25A34, MPHOSPH9, ABCC5, TRAPPC12, CRYBB3, EP400, ZMYND8, PNRC2, BMPER, CCSER2, RAD18, SHC1, NCKAP1, USP20, CCDC38, LEPROTL1, POLR1G, PROCR, GPBP1, SMURF1, STK31, DAP3, ERN2,
CMPK2, STARD4, NRIP3, ACSL1, NT5C1B, MRPL22, CRYBG1, EPOP, SIM2, RTCB, PSMA7, PRMT2, WASHC5, BAIAP3, MYO9A, LRRC10, ELAVL1, ALDH1A3, ENAH, NT5C1A, HOXC6, SLC7A7, MAPK11, EMID1, SAXO1,
ZCCHC12, HOXB2, VAPA, ATP6V1D, CDK2AP2, CTNS, SNX7, XPNPEP1, SCAMP1, WRAP73, CDKN2C, CCDC124, ENC1, GAS2L1, PHACTR1, RAD1, GAN, DDOST, B4GALT4, NLRP2, SCG5, SLC10A1, CAPS2, CHRNA7, ZFTA,
KRIT1, LRRC4C, GPD2, POLR3D, SNURF, NXPH1, CDH10, MRGBP, MPP1, CHUK, TOX3, NVL, GATA1, BCL6B, FGR, ANAPC5, MYEF2, GPC1, MEOX2, RHBDL2, AGO2, CCDC184, FBXO21, SACK1F, FGF23,
CNTN4, SULT4A1, SBF1, CPSF1, ADCY6, MIB1, CDH13, SLC25A26, CST11, NME5, ANTXR2, RUNX2, SPAG4, BSN, PPP1CB, DTWD2, SPOCK3, OGFOD2, NRG3, RXFP3, KIAA2013, RTN3, TARS2, AMHR2, ITGA5,
SYT17, NGB, DICER1, KCNH8, RRP9, SAA2-SAA4, ARHGAP39, SUSD5, SMIM7, UBXN2A, PPP1R3F, NR2C1, ANKRD16, NLGN1, RPL15, CYP27B1, GTSE1, UPF3A, SPIDR, PRG3, POLA1, RASGEF1A, ADGB, SDHAF2, ERLIN1,
DLX4, ABHD10, SUPV3L1, VPS29, ZNF471, MTERF3, ZNF704, RBM18, GGA3, TBC1D22A, EZH1, HTATIP2, VAPB, THOC5, AGPAT4, MFSD1, THSD7B, GPR17, WDR47, UFD1, ZBTB41, KLHDC10, TUBA1B, NHLRC2, MFN2,
GYG1, MSANTD3, BTRC, HAUS6, PTPRN, VWA2, DBNL, SNAPC1, NSUN2, ZNF365, PDE7A, UAP1, ZDHHC17, SCOC, FBXW11, JUN, SLC22A23, MAPK8IP3, SF3A3, OSBPL5, SLC30A4, SERPINA3, LSM14A, SACK1E, GABPA,
ATG2B, KIF21B, NUP210L, SLC16A13, GRB2, RAPGEF1, KIF3A, AXIN2, SHROOM2, WDR81, C18ORF21, GZF1, NSG2, AMPD2, ATP6V0E2, PDE11A, STMN1, RRP15, GIMAP8, HSDL1, CFAP36, CACNB3, NRL, TTC19, CHRNA2,
FCGR2B, FZD6, UBE2R2, CFAP276, PTP4A1, PLPP4, TMUB2, RAC3, CDC50A, GNG7, NSUN4, TRIM50, CAND1, QPCTL, CNTRL, CGGBP1, PAK5, NOG, LY6H, BPNT2, ALK, USP39, NEK9, TMEM33, ZMYND19,
GFRA1, MAP3K10, LRRC24, GIPC1, ANTKMT, SLC22A24, OR2B11, ANAPC1, JPT1, PTPRO, IFNLR1, PRPSAP1, EIF3H, SERTAD4, HSPA2, PCDHA11, HACD2, CLEC1A, TTBK1, HSF4, IGDCC3, FLJ22184, TMEM62, LRIG3, PCDH19,
PRKCH, SQSTM1, MORF4L2, SMCO2, TUBB4A, MTX2, YJU2B, ZNF512B, SLX9, ABR, PARD6B, SRP72, NUDCD3, GPC5, RPL23, FAH, N4BP3, RPS26, GPRASP3, SETD1A, TMEM14A, TMEM86B, NOVA1, PDE8B, PRKCSH,
UBE2N, DEDD, SPPL3, SLC2A3, DGKI, PSMB6, RAB11FIP2, GULP1, DDX10, NACC1, PAFAH1B2, MCM7, NXF1, SPAST, STRIP1, CHMP4C, SNX10, PYCR2, H2AZ1, TMEM169, FCHO1, GBX1, KCNG2, BATF, FAM221A,
CTCF, LRRC8C, IDO1, ALDH3A1, C15orf40, TNK2, CTDP1, ZNF664, PBK, NDUFS6, CDYL2, TRIM63, LINGO1, WDR7, TMEM240, RAB3GAP1, KCND1, UBQLN2, MTCL3, UBE2V1, DDX59, STARD3NL, PACS1, CLEC14A, TM4SF20,
RBM27, FYTTD1, NOP58, LIMCH1, NSUN7, ETF1, TCF25, COLGALT1, CETN2, VPS8, CCDC66, VPS26C, RALGPS1, CIB2, CAPN6, SFT2D1, OGFOD1, PPM1A, TSPAN3, ZNF804B, MARCHF7, LRRC47, CA3, AGK, DNAJC14,
BDNF, ZCCHC17, LRTM2, LOC100505767, LYST, SEMA5B, PNRC1, RPL13A, GPR161, ZSWIM5, PSMA1, CBLN2, RHOB, PHIP, JAKMIP2, SPAG11B, GPR139, ZFR2, SHISAL1, DRAP1, MAP2K4, FNDC11, CLK3, GOLPH3L, SNCAIP,
PRELID1, EXOSC5, CD180, ZNF189, MTREX, TLL2, DHDDS, CAPZB, KLF15, ARL14EP, CDKL5, KLHL14, NSMF, MRGPRE, SLC61A1, LRATD2, YWHAE, SH3BGRL2, GABRQ, NDOR1, MRPL10, RNF113A, SYNPO2L, BSG, CHORDC1,
NCF4, ALDH3B1, ATL1, CIBAR1, UCN3, CXXC4, KCNT2, HIRIP3, KCNH7, GALNTL6, CHPF, MYOT, VPS51, CAMK1, BPIFB6, GOT2, ADAD2, ETNK1, APEX1, RB1CC1, EVI5, PHKA2, TGM1, REPS1, GADD45GIP1,
ATP6AP1, AASDHPPT, TBC1D9B, GALC, TANC2, ZNF513, PYROXD2, EIF4A1, TBC1D10C, SPRED2, NUDT18, CASD1, SIMC1, MGST3, PGS1, NUDT3, MOSPD3, AKT3, CHST1, SYNPR, PFN3, TMX2, ARHGEF11, TAFAZZIN, PALB2,
OSTM1, ATG16L1, GABRB3, MEOX1, PSME4, PSMC2, FLOT2, TMOD2, TRAIP, LYPD6, HNF4G, LRP1B, CDK15, GABPB1, LCN9, RTL8C, CCL17, SSR2, PLEKHA3, DOK7, NLRC3, IP6K1, LYPD5, RAB6B, TUBA3E,
NECAB2, FBXO9, CALCB, ATP6AP2, BRINP2, MAP6, KMT2E, SMYD5, HP1BP3, C1S, IFT140, ZNF280C, DMXL2, DRAXIN, TSTD2, TAF11, HMBS, HSPE1, GPR55, CCDC18, COX6B1, FZD10, CACNB1, ARCN1, RAB3IP,
SLC50A1, SLC35B3, STRA13, PLXNB3, ZDBF2, MYLK3, CHST7, DONSON, EVC, SLC28A3, TMEM238, DLGAP2, COL12A1, SLC10A4, SWI5, BCL2L1, PPWD1, EIF4G3, NECAB1, SACK1B, B4GALNT2, TSHR, CRACDL, TRUB1, SOX17,
UPF3B, FGF12, GPALPP1, AMD1, ANKRD46, DDX19B, SKAP2, HNRNPD, ADCK5, CRABP1, C8orf34, FRMD8, KLHL29, AREG, NFATC2, TRMT1, EPB41L2, PCDHA4, PSMB1, GLRA2, MYCBP, TRIM44, PRDM2, PDE1A, PIAS4,
GALNS, GALNT12, KLHL20, ATP9B, GANAB, NPY1R, FBXL17, TMEM50A, USP11, USP29, CARMIL3, THOC3, ALDH5A1, CCT5, TET2, RPL8, MYCBP2, RAG1, BUB3, NABP1, PALM3, CD163, POGLUT1, PRP4K, PGPEP1L,
AK5, PIAS2, CRTAC1, CARTPT, PABPC1, HK1, TRIM36, SLC36A4, APLP1, ZNF786, PIK3C3, FOXR1, IL1RN, RPP14, NUDT14, SLC30A10, MMEL1, DDX52, DYNLT3, CDC42SE2, IDH1, SUGP2, CCDC51, B3GNT1, PROM1,
PPY, TBC1D24, SYNGR2, RIPOR1, RELA, CMC1, SIRT1, TPST1, ARL1, RBAK, RAB27B, WNT16, NOPCHAP1, POLG, CALCR, GET1, PRAP1, CHMP2A, FAR1, BBS1, DOC2A, KDM5A, PCNP, LRR1, ARID4A,
VDR, MCF2, PPP1R1A, USP22, ZFP1, MAP1S, BET1L, FGF4, MPI, RAB40B, SLF2, OR52B2, FTO, TSGA10, RBBP5, LMTK3, BPNT1, COX7A2L, UCHL1, RTN4, GLRX, EPHA7, OR7C1, ATP6V1B2, WDPCP,
SAMD4A, TFE3, FCGBP, ME1, CFAP20DC, ZMIZ2, EXD2, TMEM183A, LLPH, AHCTF1, GRHL2, FIG4, PTGFR, KLHDC9, PRNP, RND1, ACKR2, GABRR2, ADAMTS13, ADAMTS10, ARHGAP44, TXNRD1, SERPINB12, TBL3, WDR35,
SIT1, ACTG1, MAOA, HSPA5, PEX12, ZGPAT, PSMD11, RAD51, SNRPD1, DAPK1, JAK2, SLC13A5, MYO1B, KALRN, MINDY4, ACTN1, PDAP1, GPI, HPF1, RASA1, RNF214, BMP3, ARFGEF1, GBA2, RCL1,
DNM1L, SC5D, GPAT4, GFOD2, NCOA5, HUWE1, LRRC3C, GTPBP2, ARF1, BLTP1, PI4KA, TLE5, SEPTIN14, PPFIA3, SUDS3, AGPAT1, MSH2, SURF1, DCLK1, NCAM1, CD79B, SESN3, FIBP, ONECUT1, FGFBP3,
IFT74, FSCN2, RALA, CFDP1, CCT8, OR7A17, PAPPA, MARK1, GABRA3, GCNT2, ATIC, DDX50, ARHGEF1, MESD, CBX5, TMEM273, TCEANC2, RLN3, PSMB7, KCNJ1, SRD5A1, DERL2, DCLRE1B, P2RY12, CTNNBIP1,
SNW1, ABI1, MUM1, BCAP29, SYT8, IRF8, LRFN5, GPATCH2, FKBP15, PFDN5, LOXL3, PCDHA5, SNX25, MARK4, WDR91, PPP1R14C, ASB1, MATN2, RAB6A, RPL6, POLR2M, MUL1, CYB5D1, NENF, IL22RA1,
DBR1, ABI2, RPF2, CDHR3, NPFFR2, ADCY4, PLAC8, NEU4, TMEM175, POLR3B, PHKG2, BABAM2, TFAM, PAPOLB, RDX, FDPS, ACAP2, TSPAN13
